# bis(5'-nucleosyl)-tetraphosphatase (asymmetrical) activity

Organism: Candidozyma auris
Source: Gene Ontology annotations
Aspect: molecular function
Evidence codes: IEA electronic annotation

Catalysis of the reaction: P(1),P(4)-bis(5'-nucleosyl)tetraphosphate + H2O = NTP + NMP. Acts on bis(5'-guanosyl)-, bis(5'-xanthosyl)-, bis(5'-adenosyl)- and bis(5'-uridyl)-tetraphosphate.

Genes annotated directly (1):
- B9J08_000646: enables, IEA

Identifier: GO:0004081
Parent terms: is a bis(5'-nucleosyl)-tetraphosphatase activity
